Organism: Homo sapiens
Source: Harmonizome dataset GO Biological Process Annotations 2023
Set type: biological process
Association: gene-biological process associations from curated gene annotations
Measurement: association by literature curation

Genes (103):
ADAMTS12, ADAMTS7, AFG1L, APOE, ATE1, BAG6, BNIP3, BNIP3L, CAPN2, CAPN3, CASP3, CASP7, CASP8, CEACAM1, CEL, CELA2A, CHEK2, CLN5, CLN6, CLN8, CLPP, CLPX, CPA2, CTRL, CTSB,
CTSC, CTSD, CTSF, CTSH, CTSK, CTSL, CTSS, CTSV, CTSW, CTSZ, CUL4B, DAB2IP, DDB1, DDI1, DDI2, DENND3, DTX4, ELANE, FBXO17, FBXO2, FBXO27, FBXO44, FBXO6, GZMA, GZMB,
HSP90AA1, HSPA8, HTRA2, IDE, LAMP2, LGMN, LONP1, LRSAM1, MAGEA2, MAGEC2, MALT1, MANBA, MARCHF6, MDM2, MTOR, NCCRP1, NEU2, NEU4, NGLY1, NR1D1, OGA, PCSK9, PMAIP1, PPT1, PRKN,
PRPF19, PRSS16, PSMA6, PSMA8, RAB12, RAB7A, RIPK1, RNF123, RNF41, RNF5, RSPRY1, SFI1, SIAH1, SLC16A3, SLC6A7, SOCS6, SPATA18, SQSTM1, STT3B, TCIRG1, TPP1, TRIM21, TRIM24, UCHL3, USE1,
UTP25, VCP, YME1L1

Set: protein catabolic process
The chemical reactions and pathways resulting in the breakdown of a protein by the destruction of the native, active configuration, with or without the hydrolysis of peptide bonds. (Gene Ontology, GO_0030163)
Link: http://amigo.geneontology.org/amigo/term/GO_0030163
